# tail abnormally curved dorsally

Organism: Xenopus laevis
Source: Xenbase phenotype annotations

Any abnormal tail that is curved dorsally.

Genes whose perturbation gives this phenotype (4):
- dstn.S (destrin, actin depolymerizing factor S homeolog): morpholino injection PMID:38825188
- dstn.L (destrin, actin depolymerizing factor L homeolog): morpholino injection PMID:38825188
- evi5.S (ecotropic viral integration site 5 S homeolog): morpholino injection PMID:36605717
- evi5.L (ecotropic viral integration site 5 L homeolog): morpholino injection PMID:36605717

Identifier: XPO:0103599
Synonyms: curved dorsal tail
